osteoclast maturation
Mus musculus, Gene Ontology annotations

A developmental process, independent of morphogenetic (shape) change, that is required for an osteoclast cell to attain its fully functional state. An osteoclast is a specialized phagocytic cell associated with the absorption and removal of the mineralized matrix of bone tissue, and which typically differentiates from monocytes.

Identifier: GO:0036179
Parent terms: is a cell maturation; part of osteoclast development
Aspect: biological process
Evidence codes: IMP mutant phenotype

Genes annotated directly (2):
- Fam20c (FAM20C, golgi associated secretory pathway kinase): acts upstream of or within, IMP PMID:22615579
- P2rx5 (purinergic receptor P2X, ligand-gated ion channel, 5): involved in, IMP PMID:28298636
